Organism: Homo sapiens
Source: Harmonizome dataset InterPro Predicted Protein Domain Annotations
Set type: protein domain
Association: protein-protein domain associations by sequence similarity to domain signatures
Measurement: association by computational motif search

Genes (8):
NPIPB9, NPIPB8, NPIPB3, NPIPA5, NPIPB6, NPIPA3, NPIPA7, NPIPB5

Gene list: Nuclear pore complex interacting protein
Link: https://www.ebi.ac.uk/interpro/entry/IPR009443
